Organism: Mus musculus
Source: MSigDB 2026.2.Mm, GO biological process

Members (14):
Tk1, Nme2, Rrm1, Dck, Rrm2, Dctd, Adk, Tyms, Nme3, Nme1, Dguok, Dut, Shmt1, Tk2

Gene set: GOBP_DEOXYRIBONUCLEOSIDE_MONOPHOSPHATE_BIOSYNTHETIC_PROCESS
deoxyribonucleoside monophosphate biosynthetic process
Exact source: GO:0009157
